Tuberous Sclerosis 1 (Disorder)
Homo sapiens, Harmonizome dataset DisGeNET Gene-Disease Associations

Link: https://www.disgenet.org/browser/0/1/0/C1854465
Set type: disease
Association: gene-disease associations curated from genetic association studies
Measurement: genetic association by data aggregation from genome-wide association and other genetic association studies

Genes (30):
- ABL1 (ABL proto-oncogene 1, non-receptor tyrosine kinase)
- CASP3 (caspase 3)
- CD19 (CD19 molecule)
- COL5A1 (collagen type V alpha 1 chain)
- DCDC2 (doublecortin domain containing 2)
- FLT1 (fms related receptor tyrosine kinase 1)
- KIF1A (kinesin family member 1A)
- MTOR (mechanistic target of rapamycin kinase)
- MTTP (microsomal triglyceride transfer protein)
- NOTCH1 (notch receptor 1)
- PIK3CA (phosphatidylinositol-4,5-bisphosphate 3-kinase catalytic subunit alpha)
- PIK3CB (phosphatidylinositol-4,5-bisphosphate 3-kinase catalytic subunit beta)
- PIK3CD (phosphatidylinositol-4,5-bisphosphate 3-kinase catalytic subunit delta)
- PIK3CG (phosphatidylinositol-4,5-bisphosphate 3-kinase catalytic subunit gamma)
- PRKAA1 (protein kinase AMP-activated catalytic subunit alpha 1)
- PRKAA2 (protein kinase AMP-activated catalytic subunit alpha 2)
- PRKAB1 (protein kinase AMP-activated non-catalytic subunit beta 1)
- PSEN1 (presenilin 1)
- PTEN (phosphatase and tensin homolog)
- RASD2 (RASD family member 2)
- SHANK3 (SH3 and multiple ankyrin repeat domains 3)
- SLC12A3 (solute carrier family 12 member 3)
- SORD (sorbitol dehydrogenase)
- STK11 (serine/threonine kinase 11)
- TESC (tescalcin)
- TKT (transketolase)
- TP53 (tumor protein p53)
- TSC1 (TSC complex subunit 1)
- TSC2 (TSC complex subunit 2)
- VEGFA (vascular endothelial growth factor A)
